Relations of Homo sapiens SIGMAR1 in curated interaction databases, through Pathway Commons

SIGMAR1 interacts with ACAT1 (BioGRID) [PMID 26344197]; ACKR2 (BioGRID) [PMID 33961781]; ADGRG5 (IntAct/BioGRID) [PMID 28514442, 33961781]; ADORA2B (BioGRID) [PMID 33961781]; AGPAT2 (BioGRID) [PMID 33961781]; AGPAT3 (BioGRID) [PMID 33961781]; AK2 (BioGRID) [PMID 26344197]; ALG3 (BioGRID) [PMID 33961781]; ANK2 (BioGRID/HPRD) [PMID 11149946]; APBB1 (IntAct) [PMID 32814053]; APLNR (BioGRID) [PMID 33961781]; APP (IntAct/BioGRID) [PMID 25959826]; ARL6IP5 (BioGRID) [PMID 33961781]; ASPH (BioGRID) [PMID 33961781]; ATP2A2 (BioGRID) [PMID 35611810]; ATP5MG (BioGRID) [PMID 24981860]; ATP9A (HPRD) [PMID 16189514]; BRI3BP (BioGRID) [PMID 33961781]; C5AR1 (BioGRID) [PMID 33961781]; CACNA1B (BioGRID) [PMID 28603497]; CCNF (BioGRID) [PMID 36114006]; CCR1 (BioGRID) [PMID 33961781]; CD63 (BioGRID) [PMID 33961781]; CDS2 (BioGRID) [PMID 33961781]; CEP70 (HPRD) [PMID 16189514].
SIGMAR1 interacts with CFTR (IntAct/BioGRID) [PMID 17110338, 26618866, 36012204]; CGRRF1 (BioGRID) [PMID 32614325]; CLN3 (IntAct/BioGRID) [PMID 20562859]; CMKLR1 (BioGRID) [PMID 33961781]; CNR2 (IntAct/BioGRID) [PMID 31616248]; CXCR4 (BioGRID) [PMID 33961781]; DHCR24 (BioGRID) [PMID 33961781]; DRD2 (IntAct) [PMID 23637801]; FHIP1A (IntAct) [PMID 34882091]; FPR2 (BioGRID) [PMID 33961781]; FXR2 (HPRD) [PMID 16189514]; FZD7 (BioGRID) [PMID 33961781]; GCC1 (HPRD) [PMID 16189514]; GHSR (IntAct/BioGRID) [PMID 29876881]; GOLGA2 (HPRD) [PMID 16189514]; GOLT1A (BioGRID) [PMID 33961781]; GPR17 (BioGRID) [PMID 33961781]; GPR173 (BioGRID) [PMID 33961781]; GPR182 (BioGRID) [PMID 33961781]; GPR45 (BioGRID) [PMID 33961781]; GPR52 (BioGRID) [PMID 33961781]; GPR84 (BioGRID) [PMID 33961781]; GPRC5B (BioGRID) [PMID 33961781]; HINT1 (HPRD) [PMID 7644499]; HNRNPL (BioGRID) [PMID 28611215].
SIGMAR1 interacts with HSCB (IntAct/BioGRID) [PMID 28380382]; HSD17B11 (BioGRID) [PMID 24981860]; HSPA8 (BioGRID) [PMID 32687490]; HTR1B (BioGRID) [PMID 33961781]; ITFG1 (BioGRID) [PMID 25437307]; ITPR3 (BioGRID/HPRD) [PMID 11149946]; JAKMIP2 (HPRD) [PMID 16189514]; KCNH2 (BioGRID) [PMID 21680736]; KCNK1 (BioGRID) [PMID 33961781]; KDELR1 (BioGRID) [PMID 33961781]; LMBR1L (BioGRID) [PMID 31073040]; LPAR1 (BioGRID) [PMID 33961781]; LZTS2 (HPRD) [PMID 16189514]; MAD1L1 (HPRD) [PMID 16189514]; MAX (BIND) [PMID 12808131]; MFSD4A (BioGRID) [PMID 33961781]; MID2 (HPRD) [PMID 11331580]; MLH1 (HPRD) [PMID 16189514]; MOV10 (BioGRID) [PMID 22658674]; MYC (BIND) [PMID 12808131]; NPC1 (BioGRID) [PMID 33144569, 33961781]; NXF1 (BioGRID) [PMID 22658674]; OPRM1 (BioGRID) [PMID 20089882]; P2RY8 (BioGRID) [PMID 33961781]; PDZD11 (IntAct/BioGRID) [PMID 21988832].
SIGMAR1 interacts with PIGN (BioGRID) [PMID 33961781]; PLEKHA4 (BioGRID) [PMID 31091453]; PLSCR1 (BioGRID) [PMID 33961781]; POMK (IntAct/BioGRID) [PMID 32707033]; PRKACA (IntAct) [PMID 32814053]; PRKCA (HPRD) [PMID 7644499]; RABL3 (BioGRID) [PMID 33961781]; RER1 (BioGRID) [PMID 33961781]; RETREG3 (BioGRID) [PMID 33961781]; RIGI (BioGRID) [PMID 32513696]; RNF139 (BioGRID) [PMID 32614325]; RNF185 (BioGRID) [PMID 32614325, 32738194, 33961781]; RNF4 (BioGRID) [PMID 29180619]; RTN1 (IntAct/BioGRID) [PMID 28514442, 33961781]; RTN3 (BioGRID) [PMID 33961781]; S1PR4 (BioGRID) [PMID 33961781]; SAYSD1 (BioGRID) [PMID 33961781]; SERINC2 (BioGRID) [PMID 33961781]; SERPINH1 (IntAct) [PMID 32814053]; SHISAL1 (BioGRID) [PMID 33961781]; SLC2A1 (BioGRID) [PMID 33961781]; SLC31A2 (BioGRID) [PMID 33961781]; SLC35F2 (BioGRID) [PMID 33961781]; SLC43A3 (BioGRID) [PMID 33961781]; SLC4A2 (BioGRID) [PMID 33961781].
SIGMAR1 interacts with SLC6A5 (BioGRID) [PMID 33961781]; SMAD9 (HPRD) [PMID 15231748]; SPPL2B (BioGRID) [PMID 33961781]; SRI (IntAct/BioGRID) [PMID 33060591]; STARD3 (HPRD) [PMID 16189514]; STOM (IntAct/BioGRID) [PMID 27173435]; TACR1 (BioGRID) [PMID 33961781]; TAF1 (BIND) [PMID 12808131]; TCTN3 (IntAct/BioGRID) [PMID 26638075]; TGFBR2 (IntAct) [PMID 32814053]; TGOLN2 (BioGRID) [PMID 35696571]; TMEM106B (BioGRID) [PMID 33545068]; TMEM184A (BioGRID) [PMID 33961781]; TMEM208 (BioGRID) [PMID 33961781]; TMEM63A (BioGRID) [PMID 33961781]; TMEM72 (BioGRID) [PMID 33961781]; TMEM87A (BioGRID) [PMID 33961781]; TMPRSS13 (BioGRID) [PMID 33961781]; TRIM11 (HPRD) [PMID 11331580]; TRIM23 (HPRD) [PMID 11331580]; TRIM27 (HPRD) [PMID 11331580]; TRIM67 (BioGRID) [PMID 36215168]; TSGA10 (HPRD) [PMID 16189514]; TSPAN15 (BioGRID) [PMID 33961781]; TSPAN2 (BioGRID) [PMID 33961781].
SIGMAR1 interacts with TUBGCP4 (IntAct/BioGRID) [PMID 24981860]; UBE2I (HPRD) [PMID 16189514]; VEZT (BioGRID) [PMID 33961781]; VIM (HPRD) [PMID 7644499]; VIPR1 (BioGRID) [PMID 33961781]; VIRMA (BioGRID) [PMID 29507755]; YIPF3 (BioGRID) [PMID 33961781]; ZNRF4 (BioGRID) [PMID 32614325].
SIGMAR1 is in a complex with CACNA2D1 (CORUM) [PMID 28603497]; CACNB1 (CORUM) [PMID 28603497]; KCNH2 (CORUM) [PMID 25266722].